# heterochromatin-nuclear membrane anchor activity

Organism: Candida parapsilosis CDC317
Source: Gene Ontology annotations
Aspect: molecular function
Evidence codes: IEA electronic annotation

Binding to heterochromatin and the nuclear inner membrane, in order to establish and maintain the heterochromatin location and organization.

Genes annotated directly (1):
- CPAR2_600670 (uncharacterized protein): enables, IEA

Identifier: GO:0062239
Synonyms: heterochromatin-nuclear membrane tether activity; nuclear membrane-heterochromatin anchor activity; nuclear membrane-heterochromatin tether activity
Parent terms: is a chromatin-nuclear membrane anchor activity
